abnormal type IV spiral ligament fibrocytes
Mus musculus, Mouse Genome Informatics, Mammalian Phenotype annotations of single-gene genotypes

any structural anomaly of type IV spiral ligament fibrocytes found in the triangular space inferior to the basilar crest

Identifier: MP:0004296
Parent terms: is a abnormal spiral ligament fibrocyte morphology
Child terms with annotated genes: type IV spiral ligament fibrocyte degeneration (5)

Genes whose perturbation gives this phenotype (2):
- Otos (otospiralin): Otos<tm1Cham>/Otos<tm1Cham> PMID:15632083
- Slc12a2 (solute carrier family 12, member 2): Slc12a2<tm2Bhk>/Slc12a2<tm2Bhk> PMID:11377879

Further genes annotated to more specific terms (5):
Gabra5, Gabrb2, Gabrb3, Grid1, Slc4a7
